# age related macular degeneration 15

Organism: Rattus norvegicus
Source: Alliance of Genome Resources disease annotations
Evidence codes: IEA electronic annotation

An age related macular degeneration conferred by variation in the C9 gene on chromosome 5p13.

Associated genes (1):
- C9 (complement C9): implicated via orthology, IEA based on C9 (Hsa)

Identifier: DOID:0110027
Synonyms: ARMD15
Parent terms: is a age related macular degeneration
